Gene set: mir1243p
Species: Homo sapiens
Database: Harmonizome dataset GeneRIF Biological Term Annotations
Set type: biological term
Association: gene-biological term associations from literature-supported statements describing functions of genes
Measurement: association by literature curation

Genes (10):
- MIR124-3 (microRNA 124-3)
- MIR221 (microRNA 221)
- ROCK1 (Rho associated coiled-coil containing protein kinase 1)
- MIR16-1 (microRNA 16-1)
- MIR124-2 (microRNA 124-2)
- MIR124-1 (microRNA 124-1)
- MIR146A (microRNA 146a)
- MIR128-1 (microRNA 128-1)
- MIR335 (microRNA 335)
- MIR155 (microRNA 155)
